condensed chromosome, centromeric region
Homo sapiens, Harmonizome dataset GO Cellular Component Annotations 2025

The region of a condensed chromosome that includes the centromere and associated proteins, including the kinetochore. In monocentric chromosomes, this region corresponds to a single area of the chromosome, whereas in holocentric chromosomes, it is evenly distributed along the chromosome. (Gene Ontology, GO_0000779)

Link: http://amigo.geneontology.org/amigo/term/GO:0000779
Set type: cellular component
Association: gene-cellular component associations from curated gene annotations
Measurement: association by literature curation

Genes (11):
- SYCP2L (synaptonemal complex protein 2 like)
- CBX3 (chromobox 3)
- CENPC (centromere protein C)
- AURKB (aurora kinase B)
- NCAPD2 (non-SMC condensin I complex subunit D2)
- SGO1 (shugoshin 1)
- CENPE (centromere protein E)
- SYCP2 (synaptonemal complex protein 2)
- MEIKIN (meiotic kinetochore factor)
- CENPA (centromere protein A)
- NCAPD3 (non-SMC condensin II complex subunit D3)
